Regulon: MYB83 binding targets
Species: Arabidopsis thaliana
Database: Plant Cistrome DAP-seq (O'Malley et al. 2016)
Family: MYB
Product: myb domain protein 83
GEO sample: GSM1925477
Assay: DAP-seq on native, methylated leaf genomic DNA
Peaks: 466
Target rule: peak summit from 1,000 bp upstream to 200 bp downstream of the gene start

Genes with a peak near their start (149):
AGP19, AGP9, AT1G03710, AT1G05136, AT1G06270, AT1G06550, AT1G06560, AT1G12650, AT1G21160, AT1G22540, AT1G26500, AT1G28815, AT1G29880, AT1G35830, AT1G36675, AT1G44990, AT1G48570, AT1G48730, AT1G48990, AT1G49015, AT1G53620, AT1G55090, AT1G56540, AT1G67700, AT1G72240,
AT1G74240, AT1G78400, AT2G01010, AT2G01023, AT2G05810, AT2G14860, AT2G17140, AT2G21550, AT2G22760, AT2G25500, AT2G25970, AT2G34985, AT2G36290, AT2G36295, AT2G36881, AT2G39410, AT2G43800, AT2G45300, AT2G45434, AT2G45620, AT2G47530, AT3G02880, AT3G04590, AT3G07230, AT3G09980,
AT3G15010, AT3G17130, AT3G17500, AT3G22121, AT3G22142, AT3G24840, AT3G41761, AT3G41979, AT4G10510, AT4G11730, AT4G21213, AT4G21630, AT4G22320, AT4G22470, AT4G22753, AT4G26370, AT4G26375, AT4G27570, AT4G31196, AT4G40045, AT4G40085, AT5G02580, AT5G06970, AT5G06980, AT5G07590,
AT5G08500, AT5G10160, AT5G10340, AT5G12880, AT5G19485, AT5G23750, AT5G24640, AT5G24650, AT5G24760, AT5G27889, AT5G27890, AT5G40500, AT5G46980, AT5G50345, AT5G60060, AT5G61570, AT5G63200, AT5G63480, AT5G64250, BAG5, BIN4, bZIP3, C4H, CB5-B, CIPK18,
CLPB4, CRK4, CYP71A28, CYP82G1, CYP98A3, DFR, DRH1, EMB1144, ERD2B, ERF71, GGP1, GLB1, GRF12, GUN1, HCT, HPL1, HTH, IPK1, KAB1, KCS10, LAP6, LPLAT1, LSH7, LUP5, LysoPL2,
MAT3, MEE32, MS2, MTHFR2, MYB7, MYB79, NF-YC1, NF-YC4, PROPEP3, PUP3, RAD52-2, RGTA1, RLP46, RWA4, SAM1, scpl29, SLG1, STH, SUS2, TCP10, TT4, TTG2, VPS60.1, XBAT34
